Organism: Danio rerio
Source: Alliance of Genome Resources disease annotations
Evidence codes: IEA electronic annotation

Associated genes (1):
- jkamp (jnk1/mapk8 associated membrane protein): implicated via orthology, IEA based on JKAMP (Hsa)

Disease: neurodevelopmental disorder with seizures and impaired intellectual and language development
An autosomal recessive intellectual developmental disorder that is characterized by intellectual disability, developmental delay, seizures, hypotonia, microcephaly, and dysmorphic features and that has material basis in homozygous or compound heterozygous mutation in the JKAMP gene on chromosome 14q23.
Identifier: DOID:0051071
Parent terms: is a autosomal recessive intellectual developmental disorder
